# G protein-coupled photoreceptor activity

Organism: Homo sapiens
Source: Gene Ontology annotations
Aspect: molecular function
Evidence codes: IBA biological aspect of ancestor; IDA direct assay; IEA electronic annotation; IMP mutant phenotype; ISS sequence or structural similarity; NAS non-traceable author statement

Combining with incidental electromagnetic radiation, particularly visible light, and transmitting the signal across the membrane by activating an associated G-protein; promotes the exchange of GDP for GTP on the alpha subunit of a heterotrimeric G-protein complex.

Genes annotated directly (11):
- OPN1MW2 (opsin 1, medium wave sensitive 2): enables, IDA PMID:15773913; IDA (part of transducin-mediated opsin signaling pathway) PMID:15773913; ISS (part of absorption of visible light; part of transducin-mediated opsin signaling pathway; occurs in retinal cone cell; occurs in cone photoreceptor disc membrane; has input GNAT2); IBA
- OPN1LW (opsin 1, long wave sensitive): enables, IDA (part of transducin-mediated opsin signaling pathway; has input GNAT2) PMID:21314100; IBA
- OPN1MW3 (opsin 1, medium wave sensitive 3): enables, IDA (part of transducin-mediated opsin signaling pathway) PMID:15773913; ISS (part of absorption of visible light; part of transducin-mediated opsin signaling pathway; occurs in retinal cone cell; occurs in cone photoreceptor disc membrane; has input GNAT2); IBA
- OPN1MW (opsin 1, medium wave sensitive): enables, IDA (part of transducin-mediated opsin signaling pathway) PMID:15773913; ISS (part of transducin-mediated opsin signaling pathway; has input GNAT2); IBA
- ELOVL4 (ELOVL fatty acid elongase 4): enables, NAS PMID:11138005
- OPN5 (opsin 5): enables, ISS; IBA; IEA
- GNAT2 (G protein subunit alpha transducin 2): enables, NAS PMID:2534964
- RHO (rhodopsin): enables, ISS; IBA
- OPN3 (opsin 3): enables, NAS PMID:10234000; IMP PMID:36869204; IBA
- OPN1SW (opsin 1, short wave sensitive): enables, ISS (part of transducin-mediated opsin signaling pathway; has input GNAT2); IBA
- OPN4 (opsin 4): enables, IDA PMID:15674244; IDA PMID:35274137; IBA; IEA

Genes annotated directly: enables, IBA (4):
GPR52 GPR88 RGR RRH

Identifier: GO:0008020
Synonyms: G protein coupled photoreceptor activity; G-protein coupled photoreceptor activity; photoreceptor activity, G-protein coupled
Parent terms: is a G protein-coupled receptor activity; is a photoreceptor activity
